# EN2 (engrailed homeobox 2)

Organism: Homo sapiens
Source: ChEA3 tissue library, breast
Content: genes co-expressed with the factor in samples of this tissue

Co-expressed genes (300):
MTCO1P55, ZNF79, RP11-480G7.2, C6orf52, RP11-751K21.1, RP5-1065J22.4, CFAP276, GPR151, CCDC138, ITGB1BP2, RP11-434D2.9, RNF32, RP11-777B9.1, MPI, PEX39, HOXD11, MSH4, RP5-1099C19.2, ZCCHC18, HNRNPA0, DRC9, ZIC5, CICP16, EIF5P2, FAM217A,
CSPG5, UQCC6, RP1-313L4.4, CABLES2, GDF11, CTB-180A7.8, SMAD6, RP11-203L2.3, OR4A14P, LNP1, RPL15P4, HOXD13, NUDCD2, MTATP6P15, SLC10A5, NDUFS7, TRNAU1AP, METTL23, PHKA1P1, CCDC17, FOXG1, HNRNPA1P16, HOXB8, BRAT1, MCMDC2,
EME1, TMOD4, TRIM71, HOXA10, POLG2, KLB, ZIC2, GGCX, TRIM41, ZBTB45P1, TIMCC, KRABD2, LEAP2, SALL1, RCC1, HMBS, IGF2BP1, WNT2B, PABPC4L, CTC-281F24.5, DBIL5P, SAXO1, ADSL, OGFOD1P1, MTNR1A,
PAXIP1, WDR38, RP11-551L14.7, HIRIP3, ZC3H10, CIBAR1P1, AC006014.8, ITM2C, CERS1, SLFNL1, CDT1, BTBD18, CDCA7, RP13-644M16.5, LENEP, AL365181.1, C1orf52, CDC7, CCDC121, RHOQP1, KRT8P29, NDUFB9P1, METTL21C, KRTAP4-16, TICRR,
CIAO1, EYA4, NKAPD1, POU3F3, CPSF4L, RP11-1079K10.1, XXYLT1, FOXD3, TMED6, ADAT2, UFSP1, RPP14, DCAF8L2, ACP4, TIMM8A, CDC25A, SNX32, NDUFAF5, RP11-361M4.1, MRPS33, GAD2, RIOK1, FAM86KP, AC093166.3, SLC37A4,
COL26A1, ZNF425, PRSS35, MCM7, FOXD4L1, RPL36A, TAS2R3, LINC02693, RPF2, RP11-681L4.2, PDPN, SFXN2, IL40, CTD-2124B8.2, LARP1BP1, RMND5B, KDELR3, DYNLT2, B3GNT4, TWNK, ZNF48, HNRNPAB, DHFR, LYAR, AC011043.2,
AC011841.1, ZNF594, TTL, SLITRK5, LOC102724594, RP11-304C12.4, H2AX, FZD5, RP11-345F18.1, POU3F2, RPL37A, VDAC1P8, PGP, PAX8, HNRNPA1, CENPO, BMP4, PSMC3IP, ZNF629, SNX5, CHAF1A, TRA2B, RPL14, POU4F1, PTCD3,
CBS, NUCLEOLIN, ZNF180, HOXB9, RCCD1, SART3, KRT26, HNF1B, CCDC181, RP11-111F5.5, MMS22L, PDCD2, NR2F2, ADAM11, ARSL, HNRNPH1P1, PSMD7, GTSE1, SURF6, RPIA, PANK1, PSMG4, NDUFA9, SNRPA1, SMLR1,
SNAPC5, CNNM2, FOXD4, CENPS-CORT, RP11-478B9.2, UBL5P4, COA7, E2F8, USP39, ARMCX5, SLAIN1, THUMPD3, HOXB6, KRT18P37, HAUS6, ZNF326, SLC35B4, C1orf35, RP11-53M11.5, PTBP1, CDH17, PFN1P8, USP44, HMGA2, WNT8B,
FBXO22, HABP4, AP000705.6, RP11-11A9.1, ZBTB12, HEY1, RP11-178C3.8, SLC35G5, PRMT9, SNRPD1, ALDH1A1, CARM1, HOXB5, AP3S2, RP11-631M6.2, U2AF1, BLM, WDR12, SYNCRIP, TNNC1, TIMM29, HLA-V, LSAMP, RSL1D1, AC004980.7,
RPP25, PAX2, FAHD2A, GINS1, CFAP141, GPR119, EXOSC2, NKRF, AP1S2, UMPS, OR7E106P, SCAND2P, MC5R, GDF1, RP11-763B22.3, ANP32B, ATG4C, PWWP2A, RP11-410L14.1, MAP3K12, RP11-501C14.7, XX-FW81066F1.2, UQCC5, EXOSC6, MEGF11,
KIF18B, RBM8A, RPEP3, SNW1, SERBP1, XAGE1B, CENPV, IL5, SEPTIN14P12, NOL7, BIRC5, ZAR1L, HOXC4, ATP6V1E2, ZNF398, FGFBP3, TRIM52, SMIM10L1, FAM169A, CIR1P2, NRDE2, RP11-290O12.1, FAM133DP, IRS4, C22orf15
